Organism: Homo sapiens
Source: Enrichr library lncHUB lncRNA Co-Expression
Set type: genes whose expression correlates most with the named gene across public RNA-seq samples
Resource: https://amp.pharm.mssm.edu/lnchub/

Genes (100):
ABCB7 ABHD14B ABRAXAS1 ALG5 ARMCX6 ATG10 BTF3 C9orf85 CAMLG CCDC22 CCNDBP1 CCNG1 CFAP68 CITED1 COMMD6 DPH5 EEF1A1 EEF1B2 EEF1G EIF3D EIF3F EIF3L EIF4B EIF4EBP3 ESD
GEMIN8 GHDC GMPR2 GTF2F1 IGBP1 IMPDH2 ISCA2 KGD4 LETMD1 LIAS LRRC75A MRPS27 MRPS33 NACA NACA2 NBEAL1 NFU1 NHEJ1 NOA1 NOB1 NOP53 NPM1 NSA2 PFDN5 PIN4
RACK1 RNF113A RPL10 RPL10A RPL12 RPL13A RPL14 RPL15 RPL17 RPL17-C18orf32 RPL22 RPL24 RPL26 RPL3 RPL31 RPL34 RPL36A RPL36A-HNRNPH2 RPL36AL RPL5 RPL7A RPS13 RPS14 RPS15A RPS23
RPS25 RPS27 RPS3A RPS4X RPS6 RPS9 RPUSD4 RSL24D1 SFXN4 SHLD1 SLC25A6 SNHG32 SPIN2B SYF2 THG1L TIMM9 TMEM18 TMEM243 TOMM20L TPT1 UBXN1 UXT VPS51 ZNF277 ZNF581

Gene list: IGBP1-AS2
